microRNA set: negative regulation of stem cell proliferation
Species: Homo sapiens
Database: miEAA, miRPathDB GO Biological process mature

microRNAs (5):
hsa-miR-10b-5p, hsa-miR-125a-5p, hsa-miR-663a, hsa-miR-744-5p, hsa-miR-9-5p
